Gene list: PMC7958140-13073 2021 859 MOESM16 ESM.xlsx-Two fold-Phospho Up 2 Fold At 72Hpi
Species: Homo sapiens
Database: Enrichr library Rummagene signatures
Study: PMC7958140
Set type: gene sets mined from supplementary tables of open-access papers
Resource: https://rummagene.com/

Labelled up (22):
- COPA (coat protein complex I subunit alpha)
- H2AX (H2A.X variant histone)
- HNRNPLL (heterogeneous nuclear ribonucleoprotein L like)
- HSP90B1 (heat shock protein 90 beta family member 1)
- HSP90B2P (heat shock protein 90 beta family member 2, pseudogene)
- LMNA (lamin A/C)
- MACF1 (microtubule actin crosslinking factor 1)
- METTL16 (methyltransferase 16, RNA N6-adenosine)
- NES (nestin)
- NKTR (natural killer cell triggering receptor)
- PDIA6 (protein disulfide isomerase family A member 6)
- PPP1R12A (protein phosphatase 1 regulatory subunit 12A)
- RTN4 (reticulon 4)
- SQSTM1 (sequestosome 1)
- SRRM2 (serine/arginine repetitive matrix 2)
- SYNPO (synaptopodin)
- TANC2 (tetratricopeptide repeat, ankyrin repeat and coiled-coil containing 2)
- TCEAL3 (transcription elongation factor A like 3)
- TCEAL5 (transcription elongation factor A like 5)
- TOM1 (target of myb1 membrane trafficking protein)
- TOR1AIP1 (torsin 1A interacting protein 1)
- UBXN7 (UBX domain protein 7)
